# allergic conjunctivitis

Organism: Rattus norvegicus
Source: Rat Genome Database disease ontology annotations
Evidence codes: IDA direct assay; IEP expression pattern; ISO sequence orthology

A chronic conjunctivitis that is an inflammation of the conjunctiva involing red, itchy, and watery eyes a resulting from an exposure to an allergen or an irritant.

Genes annotated directly (25):
- Tnc (tenascin C): ISO PMID:18305139
- Tgfb1 (transforming growth factor, beta 1): treatment, ISO PMID:16914468
- Ccl2 (C-C motif chemokine ligand 2): ISO PMID:19553621
- Il10 (interleukin 10): ISO PMID:15144463; ISO PMID:19060266; ISO PMID:22092652 | treatment, ISO PMID:16914468
- Il13 (interleukin 13): ISO PMID:22023794; ISO PMID:9191598
- Il1rn (interleukin 1 receptor antagonist): treatment, ISO PMID:10549671
- Ifng (interferon gamma): IDA PMID:12234900; ISO PMID:16123425
- Osmr (oncostatin M receptor): ISO from ClinVar PMID:25741868
- Muc4 (mucin 4, cell surface associated): ISO PMID:11581187 | severity, ISO PMID:17177679
- Icam1 (intercellular adhesion molecule 1): ISO PMID:8766745
- Pla2g2a (phospholipase A2 group IIA): ISO PMID:21042565
- Tlr9 (toll-like receptor 9): ISO PMID:16023216
- Ccr3 (C-C motif chemokine receptor 3): ISO PMID:18658092
- Tlr2 (toll-like receptor 2): ISO PMID:19358332
- Il1b (interleukin 1 beta): treatment, ISO PMID:9326725
- Il4r (interleukin 4 receptor): susceptibility, ISO PMID:20002627
- Irf1 (interferon regulatory factor 1): IEP PMID:14605445
- Itpr1 (inositol 1,4,5-trisphosphate receptor, type 1): ISO from ClinVar PMID:10664581
- Ccl5 (C-C motif chemokine ligand 5): IEP PMID:12682842
- Lck (LCK proto-oncogene, Src family tyrosine kinase): IDA PMID:14507881
- Ccl7 (C-C motif chemokine ligand 7): ISO PMID:11090473
- Ccl11 (C-C motif chemokine ligand 11): IEP PMID:12682842
- Muc1 (mucin 1, cell surface associated): severity, ISO PMID:17177679
- Muc2 (mucin 2, oligomeric mucus/gel-forming): severity, ISO PMID:17177679
- Tlr4 (toll-like receptor 4): ISO PMID:16023216; ISO PMID:21391988; ISO PMID:21820713

Further genes annotated to more specific terms (3):
- Cyp2c6 (cytochrome P450, family 2, subfamily C, polypeptide 6)
- Il3 (interleukin 3)
- Npsr1 (neuropeptide S receptor 1)

Identifier: DOID:11204
Synonyms: Allergic Conjunctivitides; Atopic Conjunctivitides; Atopic Conjunctivitis
Parent terms: is a chronic conjunctivitis; is a Immediate Hypersensitivity
Child terms with annotated genes: Allergic Rhinoconjunctivitis (4)
